Organism: Homo sapiens
Source: miEAA, miRTarBase mature

microRNAs (6):
hsa-miR-219a-2-3p hsa-miR-219b-3p hsa-miR-3160-3p hsa-miR-4424 hsa-miR-4680-3p hsa-miR-98-5p

microRNA set: RNF13
